Organism: Homo sapiens
Source: Orphanet rare diseases and associated genes

Associated genes (1):
- TMEM147 (transmembrane protein 147): disease-causing germline mutation(s), PMID:36044892

Disease: Global developmental delay-intellectual disability-facial dysmorphism-pseudo-Pelger-Huët anomaly syndrome
A rare multiple congenital anomalies/dysmorphic syndrome characterized by global developmental delay, intellectual disability, severe language delay/absence of language and impaired motor skills. All affected individuals present with dysmorphic features including coarse facies, prominent forehead, board depressed nasal root, long smooth philtrum, tented mouth, and low-set ears. Behavioral problems including tendency of self-injury, hyperactivity, aggressivity, and outbursts of anger are reported in the majority of the patients. Defects in nuclear lobulation, reminiscent of Pelger-Huët anomaly are frequently detected in cytological examinations.
Identifier: ORPHA:698085
Parent terms: is a Multiple congenital anomalies/dysmorphic syndrome-intellectual disability; is a Genetic multiple congenital anomalies/dysmorphic syndrome-intellectual disability
